# primary ciliary dyskinesia 19

Organism: Homo sapiens
Source: Rat Genome Database disease ontology annotations
Evidence codes: IAGP association of genotype and phenotype; ISS sequence or structural similarity

A primary ciliary dyskinesia that is characterized by autosomal recessive inheritance with outer and inner dynein arm defect, chronic sinopulmonary infections, asthenospermia, and immotile cilia and has material basis in homozygous mutation in the LRRC6 gene on chromosome 8q24.

Genes annotated directly (1):
- DNAAF11 (dynein axonemal assembly factor 11): IAGP from ClinVar; IAGP from OMIM; IAGP from ClinVar PMID:16199547; 9 more

Identifier: DOID:0110608
Synonyms: CILD19; DNAAF11-RELATED CONDITION; primary ciliary dyskinesia 19 with or without situs inversus
Parent terms: is a primary ciliary dyskinesia
